Organism: Homo sapiens
Source: Harmonizome dataset TISSUES Text-mining Tissue Protein Expression Evidence Scores
Set type: tissue
Association: protein-tissue associations from automated text-mining of biomedical literature
Measurement: association by text-mining

Genes (48):
NPS, TCF21, MNX1, ALK, MBNL2, CHD3, TPM1, SRF, LGR4, GDF11, CSRP3, FZD2, MBNL1, OGN, LPIN1, ACTA2, TBX1, SMTN, NKX2-5, TREH, PPP1R14A, EIF3A, SOS1, MYBPC1, ADSL,
MIB1, HAND1, TNS1, TAGLN, MAPK8, RICTOR, HAND2, LRP5, TYRO3, RAC2, MARCHF7, SDF4, CALD1, TTN, HSD11B2, LGALS4, MSTN, HSPA4, CALM3, CALM2, CALM1, FGFR2, MGAM

Set: visceral muscle
Muscle fibers associated chiefly with the hollow viscera and largely of splanchnic mesodermal origin; except for the striated fibers in the wall of the heart, they are smooth muscle fibers bound together by reticular fibers. (BRENDA Tissue and Enzyme Source Ontology, BTO_0002780)
